# Progressive non-fluent aphasia

Organism: Homo sapiens
Source: Enrichr library Rare Diseases AutoRIF ARCHS4 Predictions
Set type: genes associated with a disease
Resource: https://amp.pharm.mssm.edu/geneshot/

Genes (200):
SZRD1, CLASRP, TPCN1, AKT1S1, SYMPK, APOC1, CMTR1, PACSIN2, INPPL1, TBC1D9B, WDR81, PC, MOGS, ZNF710, MAPKAPK2, BAG6, TOM1, ARHGEF10L, PIP5K1C, ERF, PPP3R1, ARAP1, PRKCSH, TOLLIP, NOP9,
LASP1, ESRRA, RAPGEF1, TMBIM1, SMG5, CLCN7, MYO9B, CAMTA2, AKT1, KLF16, ACADVL, DCAF15, ARHGEF2, SLC38A10, PPP1R9B, CERS2, CTSB, SUPT6H, XAB2, PTBP1, PLXNB2, MFN2, PHRF1, ABHD12, ITIH1,
KIAA2013, GNB2, ARHGEF11, MAT1A, TMEM259, USF2, PTPN23, GNB1, SREBF2, GNAI2, PRKACA, PRRC2A, MAFG, OGDH, TLN1, NEURL4, REXO1, CCAR2, CLPTM1, HIRA, PLD3, ATXN2L, NAGLU, CDC42BPB, MINK1,
OGFR, CARM1, CAPNS1, EIF4G1, TMEM127, SIRPA, GRN, EPHX1, ATN1, P4HB, NELFB, STRN4, AP3D1, KIF1C, GANAB, SH3BP5L, GAA, CYFIP1, BLTP2, ILRUN, CENPB, PNPLA6, NFE2L1, GRINA, PPP6R2,
EHBP1L1, MGAT1, CD68, CTSZ, TTYH3, PPP1R12C, SLC27A4, PTPA, ITPK1, DNAJC5, RP5-966M1.6, INF2, SLC15A3, NCOR2, GAK, C8A, C1QC, ATXN7L3, ALDH4A1, INTS1, ARL8A, FCGRT, RUSF1, RPS6KA4, NUCB1,
RAB5C, DPP7, U2AF2, TMEM63B, APH1A, FURIN, SLC66A2, TFE3, USP19, FBRS, KDM5C, SEPTIN9, RXRA, NDST1, CHMP4B, PDXK, MAN2B1, SART1, SLCO2B1, ISY1-RAB43, ANAPC2, PSAP, SBNO2, GRAMD4, ACP2,
SNRNP70, AGAP3, ARF3, ZC3H7B, SCAF1, POR, CYP27A1, ABR, BSG, SBF1, TAOK2, VAC14, SEC61A1, SLC4A2, ABCD1, PLEKHO2, ATRN, ITIH4, BTBD2, AGPAT3, FLII, AMDHD2, SDF4, MGAT4B, ANXA11,
ARFGAP1, HNRNPUL1, DGKZ, ZSWIM8, PLEKHM2, RAB35, PRPF19, C8B, PPP6R1, UPF1, CTSD, AP1B1, FBXL19, LONP1, NACC1, KHSRP, CD81, KIAA0930, ZNF865, DNM2, CLUH, LAMP1, WDTC1, ZDHHC5, HTT
